L-leucine import across plasma membrane
Sus scrofa, Gene Ontology annotations

The directed movement of L-leucine from outside of a cell, across the plasma membrane and into the cytosol.

Identifier: GO:1903801
Synonyms: L-leucine import into cell; leucine uptake
Parent terms: is a L-leucine transport; is a amino acid import across plasma membrane; is a L-alpha-amino acid transmembrane transport
Aspect: biological process
Evidence codes: IEA electronic annotation

Genes annotated directly (2):
- SLC7A4 (solute carrier family 7 member 4): involved in, IEA
- SLC7A8 (solute carrier family 7 member 8): involved in, IEA
